GO term: regulation of astrocyte chemotaxis
Species: Homo sapiens
Database: Gene Ontology annotations
Description: Any process that modulates the frequency, rate or extent of astrocyte chemotaxis.
Identifier: GO:2000458
Parent terms: is a regulation of chemotaxis; is a regulation of glial cell migration
Regulates: regulates astrocyte chemotaxis
Child terms with annotated genes: positive regulation of astrocyte chemotaxis (1)
Aspect: biological process
Evidence codes: IDA direct assay

Genes annotated directly (1):
- GPR183 (G protein-coupled receptor 183): involved in, IDA PMID:25297897

Further genes annotated to more specific terms (1):
CCR2
